NONHSAG031192
Homo sapiens, miEAA, NPInter mature

microRNAs (4):
- hsa-miR-214-5p
- hsa-miR-486-3p
- hsa-miR-670-5p
- hsa-miR-151a-3p
